Phenotype: increased sensitivity to chemical during vegetative growth
Species: Schizosaccharomyces pombe
Database: PomBase single-locus phenotype annotations
Description: A phenotype observed in the vegetative growth phase of the life cycle in which cells show decreased resistance to a chemical stimulus. Resistance to a chemical is measured by determining the maximum concentration of the chemical at which a population of cells grow and divide. Typically, cells are deemed sensitive to a chemical if they stop growing (and may die) at a concentration of the chemical that allows wild type cells to grow.
Identifier: FYPO:0000127
Synonyms: resistance to chemicals: decreased during vegetative growth
Parent terms: is a abnormal vegetative cell population growth; is a increased sensitivity to chemical
Child terms with annotated genes: sensitive to caspofungin (11); sensitive to 6-azauracil (75); sensitive to tacrolimus (92); sensitive to thiabendazole (457); sensitive to arsenic (118); sensitive to benomyl (39); sensitive to bleomycin (566); sensitive to cadmium (957); sensitive to calcium (87); sensitive to canavanine (65); sensitive to chloramphenicol (1); sensitive to chlorpropham (8); sensitive to copper (20); sensitive to cycloheximide (1211); sensitive to cyclosporin A (13); sensitive to hygromycin B (33); sensitive to latrunculin A (82); sensitive to menadione (16); sensitive to papulacandin B (4); sensitive to pravastatin (3); sensitive to rapamycin (257); sensitive to sorbitol (52); sensitive to staurosporine (18); sensitive to valproic acid (877); sensitive to zinc (11); sensitive to DNA damaging agents (1998); sensitive to antimycin A (26); sensitive to G418 (5); sensitive to leptomycin B (2); sensitive to K-252a (4); sensitive to valinomycin (1); sensitive to mercury (2); sensitive to selenite ion (1); sensitive to silver ions (1); sensitive to nickel (9); sensitive to bafilomycin A1 (2); sensitive to nigericin (2); sensitive to formamide (898); sensitive to 1-NA-PP1 (1); sensitive to tert-butyl hydroperoxide (996); sensitive to anisomycin (2); sensitive to diamide (1198); sensitive to sodium dodecyl sulfate (269); sensitive to ethanol during vegetative growth (1177); sensitive to dithiothreitol (12); sensitive to mercaptoethanol (1); sensitive to mitomycin C (4); sensitive to amitrole (672); sensitive to 4-nitroquinoline N-oxide (178); sensitive to methylamine (1); sensitive to Calcofluor White (202); sensitive to cilofungin (2); sensitive to cell wall-degrading enzymes (56); sensitive to raffinose (5); sensitive to potassium chloride (887); sensitive to cobalt (192); sensitive to sulfide (2); sensitive to tunicamycin (777); sensitive to protamine sulfate (1); sensitive to cytochalasin B (2)
Further genes annotated only to more specific terms: 3842

Genes whose perturbation gives this phenotype (3):
- ftp105 (Ubp5 interacting protein Ftp10): hid1delta (deletion, cell growth assay) PMID:40899782
- SPOM_SPAP27G11.12 (uncharacterized protein): hid3delta (deletion, cell growth assay) PMID:40899782
- tsc2 (Rheb GAP, tuberin Tsc2): tsc2delta (deletion, cell growth assay) PMID:16262791
